GO term: amino sugar biosynthetic process
Species: Caenorhabditis elegans
Database: Gene Ontology annotations
Description: The chemical reactions and pathways resulting in the formation of any amino sugar, sugars containing an amino group in place of a hydroxyl group.
Identifier: GO:0046349
Synonyms: amino sugar anabolism; amino sugar biosynthesis; amino sugar formation; amino sugar synthesis; aminosaccharide biosynthesis; aminosaccharide biosynthetic process
Parent terms: is a amino sugar metabolic process; is a carbohydrate derivative biosynthetic process
Child terms with annotated genes: UDP-N-acetylglucosamine biosynthetic process (6); glucosamine-containing compound biosynthetic process (3)
Aspect: biological process
Evidence codes: IEA electronic annotation

Genes annotated directly (2):
- gfat-2 (glutamine--fructose-6-phosphate transaminase (isomerizing)): involved in, IEA
- gfat-1 (glutamine--fructose-6-phosphate transaminase (isomerizing)): involved in, IEA

Further genes annotated to more specific terms (6):
chs-1, chs-2, gna-1, gna-2, pgm-3, T03F6.3
